Set: abnormal mononuclear cell differentiation
Species: Mus musculus (genes given as human orthologs)
Database: Harmonizome dataset MPO Gene-Phenotype Associations
Description: atypical production of or inability to produce a leukocyte with a single non-segmented nucleus in the mature form (Mammalian Phenotype Ontology, MP_0002445)
Link: http://www.informatics.jax.org/searches/Phat.cgi?id=MP:0002445
Set type: phenotype
Association: gene-phenotype associations from phenotyping studies of knockout mice
Measurement: association by various assays depending on phenotype

Genes (13):
- SPI1 (Spi-1 proto-oncogene)
- ABCG1 (ATP binding cassette subfamily G member 1)
- ARID4A (AT-rich interaction domain 4A)
- GFI1 (growth factor independent 1 transcriptional repressor)
- IKZF1 (IKAROS family zinc finger 1)
- TET2 (tet methylcytosine dioxygenase 2)
- SENP1 (SUMO specific peptidase 1)
- INPP5D (inositol polyphosphate-5-phosphatase D)
- CSF1R (colony stimulating factor 1 receptor)
- HHEX (hematopoietically expressed homeobox)
- CBFB (core-binding factor subunit beta)
- SH2B3 (SH2B adaptor protein 3)
- RB1 (RB transcriptional corepressor 1)
